Organism: Mus musculus
Source: miEAA, miRWalk GO mature

microRNAs (18):
- mmu-miR-122-5p
- mmu-miR-301b-3p
- mmu-miR-223-3p
- mmu-miR-9-5p
- mmu-miR-30e-5p
- mmu-miR-340-5p
- mmu-miR-128-3p
- mmu-miR-149-5p
- mmu-miR-24-3p
- mmu-miR-758-3p
- mmu-miR-137-3p
- mmu-miR-15a-5p
- mmu-miR-103-3p
- mmu-miR-17-5p
- mmu-miR-34b-5p
- mmu-miR-541-5p
- mmu-miR-362-5p
- mmu-miR-181a-5p

microRNA set: GO0021510 spinal cord development
